histiocytosis-lymphadenopathy plus syndrome
Saccharomyces cerevisiae S288C, Alliance of Genome Resources disease annotations

A syndrome characterized by histiocytosis, hyperpigmentation, hypertrichosis, hepatosplenomegaly, heart anomalies, hearing loss, hypogonadism, and reduced height that has material basis in homozygous or compound heterozygous mutation in SLC29A3 on 10q22.1. This syndrome comprises features from 4 histiocytic disorders that were previously considered distinct: Faisalabad histiocytosis, sinus histiocytosis with massive lymphadenopathy, H syndrome, and pigmented hypertrichosis with insulin-dependent diabetes mellitus syndrome.

Identifier: DOID:0111278
Synonyms: Asrar Facharzt Haque Syndrome; Faisalabad histiocytosis; familial Rosai-Dorfman disease; histiocytosis and lymphadenopathy with or without cutaneous, cardiac, and/or endocrine features, joint contractures, and/or deafness; Histiocytosis with Joint Contractures and Sensorineural Deafness; HJCD
Parent terms: is a autosomal recessive disease; is a sensorineural hearing loss; is a syndrome; is a Sinus Histiocytosis; is a Contracture; is a Hoarseness
Evidence codes: IEA electronic annotation

Associated genes (1):
- FUN26 (nucleoside transmembrane transporter FUN26): implicated via orthology, IEA based on SLC29A3 (Hsa)
